VU 0409106
Homo sapiens, Probes & Drugs

Targets (4):
- DRD3 (dopamine receptor D3): biochemical pActivity 5.67
- GRM5 (glutamate metabotropic receptor 5): biochemical pActivity 7.64; cellular pActivity 7.31
- SLC6A3 (solute carrier family 6 member 3): biochemical pActivity 5.52
- CYP3A4 (cytochrome P450 family 3 subfamily A member 4): biochemical pActivity 4.65
